# Williams syndrome

Organism: Homo sapiens
Source: Enrichr library Rare Diseases AutoRIF Gene Lists
Set type: genes associated with a disease
Resource: https://amp.pharm.mssm.edu/geneshot/

Genes (110):
- ACE (angiotensin I converting enzyme)
- ANG (angiogenin)
- APC (APC regulator of Wnt signaling pathway)
- APOB (apolipoprotein B)
- APOE (apolipoprotein E)
- ARC (activity regulated cytoskeleton associated protein)
- ATM (ATM serine/threonine kinase)
- ATR (ATR checkpoint kinase)
- BAZ1B (bromodomain adjacent to zinc finger domain 1B)
- BCL7B (BAF chromatin remodeling complex subunit BCL7B)
- BCR (BCR activator of RhoGEF and GTPase)
- BRCA1 (BRCA1 DNA repair associated)
- C3 (complement C3)
- CA1 (carbonic anhydrase 1)
- CAD (carbamoyl-phosphate synthetase 2, aspartate transcarbamylase, and dihydroorotase)
- CASP3 (caspase 3)
- CAST (calpastatin)
- CCR2 (C-C motif chemokine receptor 2)
- CCR5 (C-C motif chemokine receptor 5)
- CD14 (CD14 molecule)
- CD163 (CD163 molecule)
- CD34 (CD34 molecule)
- CD4 (CD4 molecule)
- CD68 (CD68 molecule)
- CHAT (choline O-acetyltransferase)
- CHD7 (chromodomain helicase DNA binding protein 7)
- CLIP2 (CAP-Gly domain containing linker protein 2)
- COMT (catechol-O-methyltransferase)
- CRP (C-reactive protein)
- DICER1 (dicer 1, ribonuclease III)
- DROSHA (drosha ribonuclease III)
- ELN (elastin)
- ERAS (ES cell expressed Ras)
- F2 (coagulation factor II, thrombin)
- FANCA (FA complementation group A)
- FAS (Fas cell surface death receptor)
- FBN1 (fibrillin 1)
- FKBP6 (FKBP prolyl isomerase family member 6 (inactive))
- FMR1 (fragile X messenger ribonucleoprotein 1)
- FOS (Fos proto-oncogene, AP-1 transcription factor subunit)
- FOXP3 (forkhead box P3)
- FRY (FRY microtubule binding protein)
- FZD9 (frizzled class receptor 9)
- GALE (UDP-galactose-4-epimerase)
- GAN (gigaxonin)
- GTF2I (general transcription factor IIi)
- GTF2IRD1 (GTF2I repeat domain containing 1)
- GTF2IRD2 (GTF2I repeat domain containing 2)
- HBA1 (hemoglobin subunit alpha 1)
- HIP1 (huntingtin interacting protein 1)
- HLA-B (major histocompatibility complex, class I, B)
- HP (haptoglobin)
- IL10 (interleukin 10)
- IL6 (interleukin 6)
- KCNH2 (potassium voltage-gated channel subfamily H member 2)
- KIT (KIT proto-oncogene, receptor tyrosine kinase)
- KY (kyphoscoliosis peptidase)
- LIMK1 (LIM domain kinase 1)
- MAL (mal, T cell differentiation protein (MAL blood group))
- MARCO (macrophage receptor with collagenous structure)
- MECP2 (methyl-CpG binding protein 2)
- MLH1 (mutL homolog 1)
- MOK (MOK protein kinase)
- MOS (MOS proto-oncogene, serine/threonine kinase)
- MSH2 (mutS homolog 2)
- MTOR (mechanistic target of rapamycin kinase)
- MYC (MYC proto-oncogene, bHLH transcription factor)
- MYO7A (myosin VIIA)
- NCF1 (neutrophil cytosolic factor 1)
- NES (nestin)
- NF1 (neurofibromin 1)
- NIN (ninein)
- NODAL (nodal growth differentiation factor)
- NPY (neuropeptide Y)
- NUCLEOLIN (nucleolin multifunctional protein)
- PCNA (proliferating cell nuclear antigen)
- PIP (prolactin induced protein)
- POLE (DNA polymerase epsilon, catalytic subunit)
- POLI (DNA polymerase iota)
- POMC (proopiomelanocortin)
- PRKN (parkin RBR E3 ubiquitin protein ligase)
- PSD (pleckstrin and Sec7 domain containing)
- PTH (parathyroid hormone)
- PTPN11 (protein tyrosine phosphatase non-receptor type 11)
- PTS (6-pyruvoyltetrahydropterin synthase)
- RAD50 (RAD50 double strand break repair protein)
- RAI1 (retinoic acid induced 1)
- REN (renin)
- RFC2 (replication factor C subunit 2)
- RHO (rhodopsin)
- RIDA (reactive intermediate imine deaminase A)
- RPE (ribulose-5-phosphate-3-epimerase)
- SARS1 (seryl-tRNA synthetase 1)
- SCD (stearoyl-CoA desaturase)
- SELL (selectin L)
- SMARCA5 (SNF2 related chromatin remodeling ATPase 5)
- SMS (spermine synthase)
- SNRPF (small nuclear ribonucleoprotein polypeptide F)
- SNRPN (small nuclear ribonucleoprotein polypeptide N)
- SRI (sorcin)
- STX1A (syntaxin 1A)
- TG (thyroglobulin)
- TLE5 (TLE family member 5, transcriptional modulator)
- TNF (tumor necrosis factor)
- TP53 (tumor protein p53)
- TTPA (alpha tocopherol transfer protein)
- UBE3A (ubiquitin protein ligase E3A)
- VDR (vitamin D receptor)
- WT1 (WT1 transcription factor)
- YWHAG (tyrosine 3-monooxygenase/tryptophan 5-monooxygenase activation protein gamma)
